Organism: Homo sapiens
Source: MSigDB 2026.2.Hs, GO biological process

Members (6):
CAMP, DEFB124, IRF5, NOD2, RELA, TREM2

Set: GOBP_CELLULAR_RESPONSE_TO_PEPTIDOGLYCAN
cellular response to peptidoglycan
Exact source: GO:0071224
